# GOBP_DETECTION_OF_LIGHT_STIMULUS

Organism: Mus musculus
Source: MSigDB 2026.2.Mm, GO biological process

detection of light stimulus

Members (63):
Aipl1, Arr3, Arrb1, Asic2, Atp8a2, Best1, Cabp1, Cabp2, Cabp4, Cabp5, Cacna1f, Cacna2d4, Cacnb4, Ccdc66, Cds2, Cep250, Cngb1, Crb1, Fech, Gja10, Gnat1, Gnat2, Gnat3, Gnb1, Gnb3,
Gngt1, Gpr52, Gpr88, Grk1, Grm6, Guca1a, Guca1b, Gucy2e, Gucy2f, Irx6, Lrit1, Opn1mw, Opn1sw, Opn3, Opn4, Opn5, Pcare, Pcp2, Pde6b, Pde6c, Pde6d, Prcd, Prph2, Rbp4, Rcvrn,
Reep6, Rgr, Rgs9, Rgs9bp, Rho, Rom1, Rpe65, Rrh, Sema5a, Sema5b, Slc24a2, Slc24a4, Tulp1

Exact source: GO:0009583
